Gene set: BL1165 (TRIM24)
Species: Homo sapiens
Database: Harmonizome dataset NURSA Protein Complexes
Set type: protein complex
Association: protein-protein complex associations by identification of protein in complex recovered using IP-MS
Measurement: protein complex by immuno-precipitation followed by mass spectrometry

Genes (120):
ACTB, ADAM7, AIM2, AK2, ALDOA, ARFGAP2, ATM, CABLES1, CALML5, CCT2, CD101, CFAP298, CHN1, CLASP1, CLTC, CSTA, DARS1, DCD, DDB1, DDX3X, DDX5, DNHD1, DNM2, DSP, EEF1A1,
EEF1G, EFTUD2, EIF4A2, ENO1, EPRS1, FCAR, FHL2, FHL3, FLNA, GABRA3, GIGYF2, GLT6D1, GRHL2, GTF2I, GTF3C4, H2AC8, HCFC1, HDAC1, HDLBP, HNRNPK, HNRNPU, HSP90AA1, HSP90AB1, HSPA1A, HSPA1B,
HSPA5, HSPA6, HSPA8, HSPB1, HSPD1, IARS1, IQGAP1, KARS1, KCNN1, KDM1A, KIF2C, KPNB1, LARS1, LDHA, LMNA, MAD1L1, MAT2A, MGAT4B, MOS, MVP, NDRG1, NSUN4, NSUN5, NTSR1, NUCLEOLIN,
NUMA1, PARP1, PARP4, PCBP1, PCBP2, PIK3CA, PKM, PKP4, PPIA, PRDX1, PRKAR2A, PRKDC, PTBP1, PUF60, RARS1, RAVER1, RFC3, RNF146, RPRD2, RPS27A, RUVBL1, RUVBL2, SEC23IP, SEPTIN8, SEPTIN9,
SFPQ, SH3BP2, SHQ1, SMYD4, STK25, SUPT20H, SUV39H1, TOP2A, TPR, TSSK1B, TUBA1B, TUBA1C, TUBA3E, TUBA4A, TUBB, TUBB4B, U2AF1, VIM, VPS50, YWHAZ
